Gene set: Eye (part 1 of 2)
Species: Homo sapiens
Database: Enrichr library Jensen TISSUES
Set type: genes or proteins expressed in a tissue or cell type
Resource: http://tissues.jensenlab.org/

Genes (5536):
A2M, AAAS, AACS, AAGAB, AAK1, AAMP, AAR2, AARS1, AASDHPPT, AATF, ABAT, ABCA2, ABCA3, ABCA4, ABCA7, ABCA8, ABCB8, ABCD4, ABCE1, ABCF1, ABCF2, ABCG1, ABHD12, ABHD14B, ABHD2,
ABHD4, ABHD6, ABI2, ABI3BP, ABL1, ABL2, ABLIM1, ABR, ABRACL, ABTB1, ACAA2, ACACA, ACAD11, ACAD9, ACADM, ACADVL, ACAP3, ACAT2, ACHE, ACIN1, ACKR3, ACLY, ACO1, ACO2, ACOT13,
ACOT7, ACOT8, ACOX1, ACP1, ACP5, ACP6, ACSL1, ACSL3, ACSL6, ACSM5, ACSS1, ACTA2, ACTB, ACTC1, ACTG1, ACTL6A, ACTN1, ACTN4, ACTR10, ACTR1A, ACTR1B, ACTR2, ACTR3, ACY1, ADAM12,
ADAM15, ADAMTS1, ADAMTSL4-AS1, ADAR, ADARB1, ADCY1, ADCY6, ADD1, ADD2, ADD3, ADGRA2, ADGRA3, ADGRG1, ADGRL1, ADGRL3, ADH5, ADI1, ADIPOR1, ADIPOR2, ADISSP, ADK, ADM, ADNP, ADNP2, ADO,
ADPGK, ADPRS, ADRM1, ADSL, ADSS2, AEBP1, AEN, AFAP1, AFAP1L2, AFDN, AFF1, AFF4, AFG3L2, AGA, AGAP1, AGAP3, AGBL5, AGFG2, AGO2, AGPAT1, AGPAT3, AGPS, AGRN, AGTRAP, AHCY,
AHCYL1, AHCYL2, AHDC1, AHI1, AHNAK, AHNAK2, AHSA1, AIFM1, AIMP1, AIMP2, AIP, AIPL1, AK1, AK2, AK3, AK4, AK5, AKAP1, AKAP12, AKAP13, AKAP8L, AKAP9, AKIRIN1, AKIRIN2, AKNA,
AKR1A1, AKR1B1, AKR7A2, AKT1, AKT1S1, AKT2, AKT3, AKTIP, ALAS1, ALB, ALCAM, ALDH16A1, ALDH18A1, ALDH1A1, ALDH1L1, ALDH2, ALDH3A1, ALDH3A2, ALDH4A1, ALDH7A1, ALDH9A1, ALDOA, ALDOC, ALG2, ALG3,
ALG9, ALKBH3, ALKBH5, ALKBH6, ALKBH7, ALMS1, AMD1, AMER2, AMMECR1, AMOTL2, AMPD2, AMZ2, ANAPC1, ANAPC11, ANAPC13, ANAPC16, ANAPC5, ANAPC7, ANGPTL7, ANK2, ANK3, ANKH, ANKHD1, ANKIB1, ANKLE2,
ANKRD10, ANKRD12, ANKRD13A, ANKRD17, ANKRD28, ANKRD33B, ANKRD46, ANKRD52, ANKS1A, ANO10, ANO2, ANP32A, ANP32B, ANP32E, ANTXR1, ANTXR2, ANXA1, ANXA11, ANXA2, ANXA4, ANXA5, ANXA6, ANXA7, AOC2, AP1G1,
AP1M1, AP1S2, AP2A1, AP2A2, AP2B1, AP2M1, AP2S1, AP3B2, AP3D1, AP3S1, AP3S2, APBA2, APBB1, APBB2, APCDD1, APEH, APEX1, APH1A, APH1B, APIP, APLP1, APLP2, APMAP, APOD, APOE,
APOO, APP, APPBP2, APRT, APTX, AQP1, AQP3, AQP5, ARAF, ARAP1, ARAP3, ARCN1, AREL1, ARF1, ARF3, ARF4, ARF5, ARF6, ARFGAP1, ARFGAP2, ARFIP2, ARG2, ARGLU1, ARHGAP17, ARHGAP32,
ARHGAP35, ARHGAP5, ARHGDIA, ARHGDIB, ARHGEF10L, ARHGEF11, ARHGEF12, ARHGEF17, ARHGEF18, ARHGEF2, ARHGEF3, ARHGEF37, ARHGEF5, ARHGEF7, ARHGEF9, ARID1A, ARID1B, ARID5B, ARIH1, ARIH2, ARK2N, ARL2, ARL3, ARL4C, ARL4D,
ARL6IP1, ARL6IP4, ARL6IP5, ARL8B, ARLN, ARMC5, ARMC6, ARMC9, ARMCX3, ARNT, ARNT2, ARPC1A, ARPC2, ARPC3, ARPC4, ARPC5, ARPC5L, ARPP19, ARR3, ARRB1, ARRB2, ARRDC1, ARSA, ARV1, ASAH1,
ASAP1, ASB3, ASB6, ASB8, ASCC2, ASF1A, ASH2L, ASMT, ASMTL, ASNS, ASNSD1, ASPH, ASPHD2, ASRGL1, ASS1, ASTN1, ASTN2, ASXL1, ATAD1, ATAD3A, ATF4, ATF5, ATF6, ATG101, ATG13,
ATG2A, ATG2B, ATG3, ATG4B, ATG7, ATG9A, ATIC, ATM, ATMIN, ATN1, ATOSA, ATP11A, ATP11B, ATP13A1, ATP13A2, ATP13A3, ATP1A1, ATP1A2, ATP1A3, ATP1B1, ATP1B2, ATP1B3, ATP2A2, ATP2B3, ATP2B4,
ATP2C1, ATP5F1A, ATP5F1B, ATP5F1C, ATP5F1D, ATP5F1E, ATP5IF1, ATP5MC1, ATP5MC2, ATP5MC3, ATP5MF, ATP5MG, ATP5MJ, ATP5PB, ATP5PD, ATP5PF, ATP5PO, ATP6AP1, ATP6AP2, ATP6V0A1, ATP6V0B, ATP6V0C, ATP6V0D1, ATP6V0E1, ATP6V0E2,
ATP6V1A, ATP6V1B2, ATP6V1C1, ATP6V1D, ATP6V1E1, ATP6V1E2, ATP6V1F, ATP6V1G1, ATP6V1H, ATP8A1, ATPAF1, ATRN, ATRX, ATXN10, ATXN1L, ATXN2, ATXN2L, ATXN7, ATXN7L3, AUP1, AURKAIP1, AURKB, AVPI1, AXL, AZGP1,
AZIN1, B2M, B3GAT1, B3GAT2, B3GAT3, B3GNT1, B3GNT9, B4GALT1, B4GALT2, B4GALT3, B4GALT5, B7WPI5, BABAM2, BACE1, BAD, BAG1, BAG3, BAG6, BAIAP2, BAMBI, BANF1, BAP1, BASP1, BAZ1B, BAZ2A,
BAZ2B, BBLN, BBS1, BBS2, BBS4, BCAM, BCAP29, BCAP31, BCAR1, BCAS3, BCAT1, BCAT2, BCCIP, BCKDHA, BCKDK, BCL2L1, BCL2L11, BCL2L13, BCL2L2, BCL3, BCLAF1, BCR, BCS1L, BDH2, BECN1,
BEND7, BEST1, BEST2, BET1L, BEX1, BEX3, BFAR, BFSP1, BFSP2, BGN, BHLHE40, BHLHE41, BHMT, BICD1, BICD2, BICDL1, BIN1, BIRC5, BIRC6, BIRC7, BLCAP, BLMH, BLOC1S1, BLTP1, BLTP2,
BLTP3A, BMAL1, BMERB1, BMP7, BMPR1B, BMPR2, BMS1, BNIP3L, BOC, BOD1, BOLA2, BORCS8-MEF2B, BPNT2, BPTF, BRAT1, BRD1, BRD2, BRD3, BRD4, BRD7, BRD8, BRD9, BRF2, BRI3, BRSK2,
BRWD1, BSCL2, BSDC1, BSG, BST1, BTBD1, BTBD2, BTBD3, BTBD6, BTBD7, BTF3, BTF3L4, BTG1, BTG2, BTG3, BTRC, BUB3, BUD23, BUD31, BZW1, BZW2, C11ORF48, C11orf58, C11orf68, C12orf43,
C12orf57, C14orf119, C14orf132, C16orf96, C17orf75, C18orf32, C19orf48P, C19orf81, C1orf122, C1orf21, C1orf35, C1QA, C1QB, C1QBP, C1QL3, C1QTNF1, C1R, C1S, C2CD2, C2orf15, C3, C4A, C4B, C5orf15, C5orf24,
C5orf58, C6orf89, C7orf25, C8orf44, C8orf76, C9J9V8, CA10, CA12, CA14, CA2, CA3, CAB39, CABIN1, CABLES1, CABP1, CABP4, CABP5, CACNA1A, CACNA1F, CACNA1G, CACNA2D4, CACNB3, CACYBP, CAD, CADM1,
CADM3, CADPS, CALCOCO1, CALCOCO2, CALD1, CALM1, CALM2, CALM3, CALML4, CALN1, CALR, CALU, CALY, CAMK1D, CAMK2G, CAMK2N1, CAMKK1, CAMKK2, CAMKV, CAMSAP1, CAMSAP2, CAMSAP3, CAMTA1, CAMTA2, CAND1,
CANT1, CANX, CAP1, CAP2, CAPN1, CAPN10, CAPN2, CAPN7, CAPNS1, CAPRIN1, CAPRIN2, CAPS, CAPZA2, CAPZB, CARD19, CARHSP1, CARM1, CARS1, CARS2, CASC3, CASKIN1, CASP2, CASQ1, CAST, CASTOR3P,
CASZ1, CAT, CAV1, CAVIN1, CBFA2T2, CBFB, CBLB, CBR1, CBS, CBX1, CBX3, CBX5, CBX6, CBX7, CC2D1B, CCAR1, CCDC12, CCDC124, CCDC13, CCDC136, CCDC137, CCDC149, CCDC25, CCDC3, CCDC39,
CCDC47, CCDC50, CCDC51, CCDC6, CCDC80, CCDC85B, CCDC92, CCDC93, CCDC97, CCL2, CCM2, CCN1, CCN2, CCNA2, CCNB1, CCNB1IP1, CCNB2, CCNB3, CCNC, CCND1, CCND2, CCND3, CCNDBP1, CCNG1, CCNG2,
CCNI, CCNI2, CCNJL, CCNK, CCNL1, CCNL2, CCNQ, CCNY, CCPG1, CCSER2, CCT2, CCT3, CCT4, CCT5, CCT6A, CCT7, CCT8, CCZ1, CD151, CD164, CD276, CD2BP2, CD300LF, CD320, CD44,
CD46, CD47, CD59, CD63, CD74, CD81, CD9, CD99, CD99L2, CDC123, CDC16, CDC25B, CDC34, CDC37, CDC37L1, CDC40, CDC42, CDC42BPA, CDC42BPB, CDC42EP4, CDC50A, CDC5L, CDCA5, CDH11, CDH23,
CDHR1, CDIP1, CDIPT, CDK10, CDK13, CDK16, CDK18, CDK2AP1, CDK2AP2, CDK4, CDK5RAP1, CDK5RAP2, CDK5RAP3, CDKN1A, CDKN1B, CDKN1C, CDKN2AIP, CDKN2C, CDO1, CDON, CDR1, CDR2, CDS1, CDS2, CDV3,
CEBPD, CEBPZ, CELF1, CELF2, CELF4, CELF6, CELSR2, CELSR3, CENATAC, CENPB, CENPO, CENPP, CENPT, CEP131, CEP170, CEP250, CEP350, CEP41, CEP68, CERCAM, CERK, CERKL, CERT1, CES2, CFAP144,
CFAP20, CFAP298, CFAP36, CFAP44, CFAP68, CFAP97, CFDP1, CFL1, CFL2, CGB7, CGGBP1, CHAF1A, CHCHD2, CHCHD3, CHCHD6, CHD1, CHD1L, CHD2, CHD3, CHD4, CHD5, CHD6, CHD7, CHD8, CHD9,
CHERP, CHFR, CHGA, CHI3L1, CHI3L2, CHID1, CHLSN, CHMP1A, CHMP2A, CHMP2B, CHMP3, CHMP4B, CHMP5, CHMP6, CHN1, CHORDC1, CHPF, CHPT1, CHRNA3, CHTF8, CHTOP, CHURC1-FNTB, CIAO1, CIAO2B, CIAPIN1,
CIB1, CIC, CIDEB, CIRBP, CISD2, CISD3, CITED1, CITED2, CIZ1, CKAP2, CKAP4, CKAP5, CKB, CKM, CKMT1B, CKS1B, CLASP1, CLASP2, CLCA2, CLCN3, CLCN4, CLCN5, CLCN7, CLDN1, CLDND1,
CLEC3B, CLEC4F, CLECL1, CLIC1, CLIC4, CLIP2, CLIP3, CLK1, CLK2, CLK3, CLK4, CLMN, CLN3, CLN5, CLN6, CLNS1A, CLOCK, CLPP, CLPTM1, CLPTM1L, CLPX, CLSTN1, CLSTN3, CLTA, CLTB,
CLTC, CLU, CLUH, CLUL1, CMAS, CMIP, CMPK1, CMTM4, CMTR1, CNBP, CNDP2, CNGA1, CNGB1, CNIH1, CNIH4, CNN2, CNN3, CNNM3, CNNM4, CNOT1, CNOT10, CNOT2, CNOT3, CNOT6, CNOT6L,
CNOT7, CNOT8, CNOT9, CNP, CNPPD1, CNPY2, CNPY3, CNRIP1, CNTF, CNTFR, CNTNAP1, CNTNAP2, CNTROB, COA3, COASY, COG1, COG2, COG4, COIL, COL12A1, COL14A1, COL16A1, COL17A1, COL18A1, COL1A1,
COL1A2, COL3A1, COL4A1, COL4A2, COL4A3, COL4A4, COL5A1, COL5A2, COL6A1, COL6A2, COL7A1, COL8A2, COL9A1, COL9A2, COL9A3, COLGALT2, COMMD3, COMMD4, COMMD6, COMMD7, COMMD9, COMT, COPA, COPB1, COPB2,
COPE, COPG1, COPG2, COPS2, COPS3, COPS4, COPS5, COPS6, COPS7A, COPS7B, COPS8, COPS9, COPZ1, COQ4, COQ8A, COQ9, CORO1A, CORO1B, CORO1C, CORO2B, CORT, COTL1, COX11, COX15, COX17,
COX4I1, COX5A, COX5B, COX6A1, COX6B1, COX6C, COX7A2, COX7A2L, COX7B, COX7C, COX8A, COXFA4, COXFA4L2, CP, CPA6, CPAMD8, CPB2, CPD, CPE, CPEB4, CPLX1, CPLX3, CPNE1, CPNE2, CPQ,
CPSF1, CPSF2, CPSF3, CPSF4, CPSF6, CPSF7, CPXM2, CRABP1, CRABP2, CRB2, CRBN, CREB1, CREB3L2, CREB3L4, CREBBP, CREBL2, CREBRF, CREBZF, CREG1, CRELD1, CRIM1, CRIP2, CRK, CRKL, CRMP1,
CROCC, CROT, CRTAC1, CRTAP, CRTC1, CRTC3, CRX, CRY2, CRYAA, CRYAB, CRYBA1, CRYBA2, CRYBA4, CRYBB1, CRYBB2, CRYBB3, CRYGC, CRYGD, CRYGS, CRYM, CRYZL1, CS, CSDC2, CSDE1, CSE1L,
CSF1R, CSNK1A1, CSNK1D, CSNK1E, CSNK1G2, CSNK2A1, CSNK2A2, CSPG5, CSRNP2, CSRP1, CSRP2, CST3, CSTB, CSTPP1, CTAG2, CTAGE4, CTBP1, CTBP2, CTDNEP1, CTDSP1, CTDSP2, CTDSPL2, CTIF, CTNNA1, CTNNA2,
CTNNA3, CTNNAL1, CTNNB1, CTNNBIP1, CTNNBL1, CTNND1, CTPS1, CTR9, CTSA, CTSB, CTSC, CTSD, CTSF, CTSK, CTSL, CTTN, CUEDC1, CUEDC2, CUL1, CUL3, CUL4A, CUL4B, CUTA, CUTC, CUX1,
CX3CL1, CXCL12, CXCL14, CXCL17, CXXC1, CXXC5, CYB561, CYB5B, CYB5R3, CYBA, CYBC1, CYBRD1, CYC1, CYCS, CYFIP1, CYFIP2, CYLD, CYP1B1, CYP27B1, CYREN, CYRIB, CYTH1, CYTH2, DAAM1, DAB2,
DAB2IP, DACH1, DAD1, DAG1, DALRD3, DAP, DAP3, DAPK3, DAPL1, DARS1, DAXX, DAZAP1, DAZAP2, DBI, DBN1, DBNDD1, DBNDD2, DBNL, DBP, DCAF11, DCAF12, DCAF5, DCAF6, DCAF7, DCAF8,
DCBLD2, DCN, DCT, DCTD, DCTN1, DCTN2, DCTN3, DCTN4, DCTN5, DCTPP1, DCUN1D4, DCUN1D5, DCXR, DDA1, DDAH1, DDAH2, DDB1, DDB2, DDC, DDIT3, DDIT4, DDOST, DDR1, DDR2, DDRGK1,
DDT, DDTL, DDX1, DDX17, DDX18, DDX19B, DDX21, DDX23, DDX24, DDX27, DDX39A, DDX39B, DDX3X, DDX41, DDX42, DDX47, DDX49, DDX5, DDX51, DDX54, DDX56, DEAF1, DEDD, DEF8, DEFB119,
DEGS1, DEK, DELE1, DENND10, DENND2B, DENND4B, DENND5A, DENND6B, DENR, DEPP1, DERL1, DES, DESI2, DFFA, DGAT1, DGCR2, DGKD, DGLUCY, DGUOK, DHCR24, DHCR7, DHDDS, DHFR, DHPS, DHRS11,
DHRS12, DHRS3, DHRS4L2, DHRS7, DHX15, DHX16, DHX29, DHX30, DHX32, DHX34, DHX38, DHX40, DHX9, DICER1, DIDO1, DIP2A, DIP2C, DIPK1B, DIRAS1, DIRAS2, DISC1, DKC1, DKK3, DLAT, DLC1,
DLD, DLG1, DLG2, DLG3, DLG4, DLG5, DLGAP1, DLGAP4, DLL3, DLST, DMAC1, DMAC2, DMAP1, DMD, DMTF1, DMTN, DMWD, DNAAF5, DNAAF9, DNAH10, DNAH8, DNAJA1, DNAJA2, DNAJB1, DNAJB11,
DNAJB14, DNAJB2, DNAJB6, DNAJC15, DNAJC18, DNAJC27, DNAJC4, DNAJC5, DNAJC7, DNAJC8, DNAJC9, DNAL4, DNM1, DNM1L, DNMBP, DNMT1, DNMT3A, DNPEP, DNTTIP1, DOCK9, DOK7, DONSON, DPCD, DPF2, DPF3,
DPH1, DPH2, DPM1, DPM2, DPP6, DPP7, DPY30, DPYSL2, DPYSL3, DPYSL4, DPYSL5, DRAP1, DRC3, DRD4, DRG2, DSCAML1, DSG1, DSP, DST, DSTN, DSTYK, DTD1, DTNA, DTX2, DTYMK,
DUS1L, DUS3L, DUSP1, DUSP16, DUSP26, DUSP3, DUT, DVL1, DVL3, DYNC1H1, DYNC1I1, DYNC1I2, DYNC1LI1, DYNC1LI2, DYNC2I2, DYNLL1, DYNLRB1, DYNLT2B, E2F3, E2F4, E2F6, E4F1, E9PAM4, EAPP, EBAG9,
EBF3, EBNA1BP2, EBP, EBPL, ECE1, ECEL1, ECH1, ECHDC2, ECHS1, ECI1, ECI2, ECM1, ECPAS, ECSIT, ECT2L, EDC3, EDC4, EDF1, EDIL3, EDNRB, EEF1A1, EEF1A2, EEF1B2, EEF1D, EEF2,
EEPD1, EFEMP1, EFEMP2, EFHD1, EFHD2, EFNB1, EFR3A, EFTUD2, EGFL7, EGFL8, EGFLAM, EGFR, EHBP1L1, EHD1, EHF, EHMT1, EHMT2, EI24, EIF1, EIF1AX, EIF1AY, EIF1B, EIF2A, EIF2AK1, EIF2B1,
EIF2B4, EIF2B5, EIF2S1, EIF2S2, EIF2S3, EIF3A, EIF3B, EIF3C, EIF3CL, EIF3D, EIF3E, EIF3F, EIF3G, EIF3H, EIF3I, EIF3J, EIF3K, EIF3L, EIF3M, EIF4A1, EIF4A2, EIF4A3, EIF4B, EIF4E, EIF4E2,
EIF4EBP1, EIF4EBP2, EIF4ENIF1, EIF4G1, EIF4G2, EIF4G3, EIF4H, EIF5, EIF5A, EIF5B, EIF6, ELAC2, ELAVL1, ELAVL3, ELF2, ELFN2, ELK1, ELK4, ELL3, ELMO2, ELN, ELOB, ELOC, ELOF1, ELOVL1,
ELOVL5, ELP1, ELP2, ELP3, ELP4, EMB, EMC1, EMC10, EMC8, EMD, EMILIN1, EML1, EML2, EML3, EML4, EMP1, EMP2, EMP3, ENAH, ENC1, ENG, ENO1, ENO2, ENO3, ENOPH1,
ENOSF1, ENPP2, ENPP4, ENSA, ENTPD6, ENTREP1, ENTREP3, ENY2, EOLA1, EP400, EPAS1, EPB41, EPB41L1, EPB41L2, EPB41L3, EPB41L4A, EPHB2, EPHX1, EPHX2, EPRS1, EPS15, EPS8, EPS8L2, ERAL1, ERBB2,
ERBIN, ERC1, ERCC1, ERCC3, ERCC5, ERF, ERGIC1, ERGIC3, ERH, ERI3, ERICH1, ERLEC1, ERLIN1, ERP29, ERRFI1, ESD, ESRRB, ESRRG, ESYT1, ESYT2, ETF1, ETFA, ETFB, ETS2, ETV5,
EVI5L, EVL, EWSR1, EXOC4, EXOC5, EXOC6, EXOC7, EXOSC10, EXOSC3, EXOSC5, EXOSC7, EXT1, EXT2, EXTL2, EXTL3, EYA2, EZH1, EZR, F13A1, F5, FAAH, FAAP100, FAAP20, FABP5, FABP7,
FADD, FADS1, FADS2, FADS3, FAF1, FAF2, FAHD2A, FAIM, FAIM2, FAM107A, FAM107B, FAM120A, FAM120AOS, FAM13A, FAM13C, FAM157A, FAM168A, FAM168B, FAM169A, FAM170A, FAM171A1, FAM174B, FAM182B, FAM20B, FAM219B,
FAM21D, FAM220A, FAM222A, FAM222B, FAM229B, FAM27C, FAM27E2, FAM32A, FAM3A, FAM50A, FAM53C, FAM78B, FAM8A1, FANCG, FARP1, FARSA, FARSB, FAS, FASN, FASTK, FASTKD1, FASTKD4, FAT1, FAT4, FAU,
FBH1, FBL, FBLIM1, FBLN1, FBLN5, FBN1, FBRS, FBRSL1, FBXL18, FBXL3, FBXL5, FBXL7, FBXO11, FBXO21, FBXO22, FBXO3, FBXO31, FBXO32, FBXO42, FBXO44, FBXO7, FBXO9, FBXW2, FBXW4, FBXW5,
FBXW7, FCGBP, FCGRT, FDCSP, FDFT1, FDPS, FDX1, FDXR, FEN1, FERRY3, FEZ1, FEZ2, FGD5, FGF11, FGF12, FGF7, FGFR1, FGFR2, FGFRL1, FH, FHIP1A, FHL1, FHL2, FHL3, FHOD3,
FIZ1, FKBP10, FKBP15, FKBP1A, FKBP2, FKBP4, FKBP5, FKBP8, FKBP9, FLAD1, FLII, FLNA, FLNB, FLOT1, FLOT2, FLRT2, FLT1, FLYWCH1, FMOD, FN1, FNBP1, FNBP1L, FNDC3A, FNDC4, FNDC5,
FNTA, FOCAD, FOS, FOXC1, FOXH1, FOXJ3, FOXK2, FOXM1, FOXN3, FOXO1, FOXO3, FOXP1, FOXP4, FOXRED1, FOXRED2, FPR1, FRA10AC1, FRG2, FRMD4A, FRMD4B, FRMPD1, FRMPD2, FRYL, FRZB, FSCN1,
FSCN2, FSD1, FST, FSTL1, FSTL3, FTH1, FTL, FTSJ3, FUBP3, FUNDC2, FURIN, FUS, FUT4, FUT6, FUT8, FXR1, FXR2, FXYD1, FXYD3, FXYD5, FXYD6, FYCO1, FYN, FYRD1, FYTTD1,
FZD3, FZD8, FZR1, G3BP1, G3BP2, G6PC3, G6PD, GAA, GAB1, GABARAP, GABARAPL2, GABARAPL3, GABBR1, GABPB1, GABRB3, GABRG2, GADD45A, GADD45B, GADD45G, GAGE2E, GAL3ST3, GALE, GALNT1, GALNT10, GALNT14,
GALNT2, GALNT7, GALT, GANAB, GAP43, GAPDH, GAPVD1, GARS1, GART, GAS6, GAS7, GATAD2B, GATB, GATC, GATD3, GBA2, GBF1, GCN1, GDAP1L1, GDE1, GDF11, GDF15, GDI1, GDI2, GDPD5,
GEMIN4, GET1, GET3, GET4, GFAP, GFER, GFRA1, GFRA2, GFUS, GGA1, GGA2, GGCX, GGNBP2, GGT2P, GGT5, GHITM, GID4, GID8, GIGYF1, GIGYF2, GINS2, GIPC1, GIT1, GIT2, GJA1,
GLB1, GLB1L2, GLCCI1, GLG1, GLO1, GLOD4, GLRX3, GLS, GLT8D1, GLUD1, GLUL, GLYR1, GMFB, GMPPA, GMPR2, GNA11, GNA12, GNA14, GNAI2, GNAI3, GNAO1, GNAS, GNAT1, GNB1, GNB1L,
GNB2, GNB3, GNB5, GNG10, GNG12, GNG13, GNG2, GNG4, GNG5, GNG7, GNGT1, GNGT2, GNL1, GNL2, GNL3, GNPAT, GNPDA1, GNPTG, GNS, GOLGA1, GOLGA2, GOLGA4, GOLGA7, GOLGA7B, GOLGA8A,
GOLGB1, GOLM1, GOLM2, GOLPH3, GON4L, GORASP1, GORASP2, GOSR2, GOT1, GOT2, GPAA1, GPANK1, GPAT4, GPATCH11, GPATCH4, GPATCH8, GPBP1, GPBP1L1, GPC1, GPC6, GPD1, GPD2, GPI, GPM6A, GPM6B,
GPN1, GPN2, GPNMB, GPR107, GPR137, GPR146, GPRC5B, GPRC5C, GPS1, GPS2, GPSM1, GPT2, GPX1, GPX3, GPX4, GRAMD1B, GRB10, GRB2, GRHPR, GRIA4, GRIK1, GRIN1, GRINA, GRK1, GRK2,
GRK5, GRK6, GRN, GRPEL1, GRSF1, GRWD1, GSDME, GSE1, GSG1, GSK3A, GSK3B, GSN, GSPT1, GSS, GSTA4, GSTK1, GSTM3, GSTO1, GSTP1, GTF2A1, GTF2A2, GTF2E2, GTF2F1, GTF2H1, GTF2H4,
GTF2I, GTF2IRD1, GTF3A, GTF3C1, GTF3C2, GTF3C5, GTPBP1, GTPBP4, GUCA1A, GUCA1B, GUCA1C, GUCY1A1, GUCY1B1, GUK1, GUSB, GYG1, GYS1, H1-0, H1-10, H2AC11, H2AC6, H2AX, H2AZ1, H2AZ2, H2BC21,
H3-3A, H3-3B, H3-5, HABP4, HACD3, HACL1, HACL2, HADH, HADHA, HADHB, HAGH, HARS1, HARS2, HAUS1, HAUS4, HAUS7, HAX1, HBA2, HBB, HBG2, HBP1, HCFC1, HCLS1, HDAC1, HDAC2,
HDAC5, HDAC6, HDAC7, HDDC2, HDGF, HDGFL2, HDGFL3, HDHD3, HDHD5, HDLBP, HEBP1, HEBP2, HECTD1, HEG1, HELZ, HERC1, HERC2, HERPUD1, HES1, HES6, HEXA, HEXB, HEXD, HEXIM2, HEYL,
HGS, HGSNAT, HHATL, HHIPL2, HIBADH, HIC1, HID1, HIF1A, HIF1AN, HIGD1A, HINFP, HINT1, HIP1R, HIPK1, HIPK2, HIRIP3, HIVEP2, HK1, HK2, HLA-A, HLA-B, HLA-C, HLA-DMA, HLA-DPA1, HLA-DPB1,
HLA-DQA1, HLA-DRA, HLA-DRB1, HLA-E, HLA-F, HLF, HM13, HMBS, HMCES, HMCN2, HMG20A, HMG20B, HMGA1, HMGA2, HMGB1, HMGB2, HMGB3, HMGCL, HMGN1, HMGN2, HMGN4, HMGXB3, HMOX1, HMOX2, HNRNPA0,
HNRNPA1, HNRNPA2B1, HNRNPA3, HNRNPAB, HNRNPC, HNRNPD, HNRNPDL, HNRNPF, HNRNPH1, HNRNPH3, HNRNPK, HNRNPL, HNRNPM, HNRNPR, HNRNPU, HNRNPUL1, HNRNPUL2, HOMER3, HOXC9, HP, HP1BP3, HPCA, HPD, HPGD, HPS1,
HPS4, HS3ST1, HS6ST1, HSBP1, HSD17B1, HSD17B11, HSD17B14, HSD17B2, HSD17B4, HSF1, HSP90AA1, HSP90AB1, HSP90B1, HSPA13, HSPA1A, HSPA4, HSPA5, HSPA8, HSPA9, HSPB1, HSPB6, HSPB8, HSPBP1, HSPD1, HSPE1,
HSPG2, HSPH1, HTATSF1, HTRA1, HTRA2, HTT, HUWE1, HYAL2, HYI, HYOU1, IAH1, IARS1, IBTK, ICE1, ICMT, ID1, ID2, ID3, ID4, IDE, IDH1, IDH2, IDH3A, IDH3B, IDH3G,
IDI1, IDS, IER2, IER3, IER3IP1, IFI27, IFI30, IFI35, IFITM1, IFITM2, IFITM3, IFNGR1, IFNGR2, IFRD1, IFRD2, IFT122, IFT27, IFT38, IFT54, IGBP1, IGF1R, IGF2, IGF2BP1, IGF2R, IGFBP2,
IGFBP3, IGFBP4, IGFBP5, IGFBP6, IGFBP7, IGSF11, IK, IKZF4, IL17RC, IL32, IL6ST, ILF2, ILF3, ILK, ILRUN, IMMT, IMP3, IMP4, IMPA2, IMPDH1, IMPDH2, IMPG1, IMPG2, INA, INF2,
ING4, INO80B, INO80E, INPP1, INPP4A, INPP5A, INPP5F, INPP5K, INPPL1, INSIG1, INSR, INTS1, INTS10, INTS11, INTS12, INTS13, INTS14, INTS3, INTS5, INTS6, INTS9, IP6K1, IP6K2, IPO13, IPO5,
IPO7, IPO9, IQSEC1, IQSEC3, IRAG1, IRAK1, IRF2, IRF2BP2, IRF3, IRS1, IRS2, ISCA1, ISCU, ISL1, ISLR, ISOC1, ISOC2, IST1, ISY1, ISYNA1, ITGA3, ITGAV, ITGB1, ITGB1BP1, ITGB4,
ITGB5, ITGBL1, ITM2A, ITM2B, ITM2C, ITPA, ITPK1, ITPKB, ITPRID2, ITSN1, IVD, IVNS1ABP, IWS1, JADE1, JADE2, JAG1, JAGN1, JAKMIP1, JAM3, JCAD, JDP2, JMJD1C, JMJD6, JMJD7, JMJD8,
JOSD1, JPH3, JPH4, JPT1, JPT2, JTB, JUN, JUNB, JUND, JUP, KAAG1, KALRN, KANK2, KANSL3, KARS1, KAT5, KAT6A, KAT7, KAT8, KATNB1, KAZN, KBTBD11, KBTBD2, KBTBD4, KCMF1,
KCNAB2, KCNAB3, KCNB1, KCNC1, KCNH2, KCNJ10, KCNJ12, KCNK10, KCNQ2, KCNV1, KCNV2, KCTD10, KCTD11, KCTD12, KCTD15, KCTD2, KCTD5, KCTD7, KDELR1, KDELR2, KDM1A, KDM2A, KDM2B, KDM3A, KDM3B,
KDM4A, KDM4B, KDM5A, KDM5B, KDM5C, KDM6B, KDR, KDSR, KEAP1, KERA, KHDRBS1, KHNYN, KHSRP, KIAA0232, KIAA0513, KIAA1191, KIAA1217, KIAA1549, KIDINS220, KIF1A, KIF1B, KIF1C, KIF21B, KIF22, KIF27,
KIF3A, KIF3B, KIF3C, KIF5A, KIF5B, KIF5C, KIFAP3, KIFC3, KIRREL3, KLC1, KLC2, KLC4, KLF6, KLF7, KLF9, KLHDC10, KLHDC2, KLHDC3, KLHL12, KLHL17, KLHL21, KLHL42, KLHL9, KLRD1, KMT2A,
KMT2C, KMT2D, KMT2E, KMT5B, KPNA1, KPNA2, KPNA3, KPNA4, KPNA6, KPNB1, KRI1, KRT12, KRT13, KRT14, KRT15, KRT18, KRT19, KRT3, KRT4, KRT5, KRT6A, KRT7, KRT8, KRTAP4-12, KRTCAP2,
KTN1, KYAT3, L3MBTL2, LACRT, LACTB2, LAMA4, LAMA5, LAMB1, LAMB2, LAMC1, LAMP1, LAMP2, LANCL1, LAP3, LAPTM4A, LAPTM4B, LARGE1, LARP1, LARP4B, LARP7, LARS1, LAS1L, LASP1, LAT2, LCMT1,
LCN1, LCTL, LDHA, LDHB, LDLR, LEMD2, LENG8, LEPROT, LEPROTL1, LETMD1, LGALS1, LGALS3, LGALS3BP, LGALS8, LGALSL, LGI4, LGMN, LGR5, LGSN, LHFPL3, LHX2, LIG1, LILRA5, LIM2, LIMCH1,
LIMK1, LIMK2, LIMS1, LINC01560, LINC01590, LINC03124, LINGO1, LIPA, LIPG, LITAF, LLGL2, LMAN1, LMAN2, LMAN2L, LMBR1, LMBR1L, LMCD1, LMF1, LMF2, LMNA, LMNB2, LMO4, LMOD1, LMX1A, LNP1,
LNPK, LOC100134091, LONP1, LONP2, LOX, LOXL1, LOXL2, LOXL4, LPCAT1, LPGAT1, LPIN2, LPL, LPP, LRATD1, LRCH4, LRFN4, LRIG1, LRP1, LRP10, LRP12, LRP3, LRPAP1, LRPPRC, LRRC28, LRRC32,
LRRC37A3, LRRC41, LRRC49, LRRC58, LRRC59, LRRC75A, LRRN2, LRTM1, LSAMP, LSM10, LSM2, LSM3, LSM4, LSS, LTA4H, LTAP1, LTBP1, LTBP2, LTBP3, LTBP4, LTBR, LTF, LUC7L, LUC7L2, LUC7L3,
LUM, LUZP1, LY6E, LY6G5B, LYPD1, LYPLA2, LYRM1, LYRM4, LYSMD4, LYZ, LZTR1, LZTS3, M6PR, MAB21L1, MAB21L2, MACF1, MACROD1, MACROH2A1, MACROH2A2, MAD2L1BP, MADD, MAEA, MAF, MAF1, MAFG,
MAGED1, MAGED2, MAGED4B, MAGEF1, MAGI1, MAGI2, MAGI3, MAK, MAL, MALSU1, MAMDC2, MAN1B1, MAN1C1, MAN2A1, MAN2A2, MAN2B1, MAN2C1, MANEAL, MANF, MAP1A, MAP1B, MAP1LC3B, MAP2, MAP2K2, MAP2K4,
MAP2K7, MAP3K11, MAP3K13, MAP3K2, MAP3K20, MAP3K7, MAP4, MAP4K4, MAP6, MAP7D1, MAPK1, MAPK10, MAPK1IP1L, MAPK3, MAPK4, MAPK7, MAPK8IP1, MAPK8IP3, MAPK9, MAPKAP1, MAPKAPK2, MAPKAPK3, MAPKAPK5, MAPRE1, MAPRE2,
MAPRE3, MAPT, MARCHF1, MARCHF3, MARCHF5, MARCHF6, MARCHF8, MARCHF9, MARCKS, MARCKSL1, MARF1, MARK3, MARK4, MARS1, MAST1, MAST2, MAT2A, MATK, MATR3, MAU2, MAX, MAZ, MBD1, MBD3, MBD6,
MBNL1, MBNL2, MBOAT2, MBOAT7, MBP, MBTD1, MBTPS1, MCAM, MCC, MCF2L, MCFD2, MCL1, MCM2, MCM3, MCM3AP, MCM4, MCM5, MCM6, MCM7, MCMBP, MCOLN1, MCPH1, MCRIP1, MCRIP2, MCRS1,
MDC1, MDH1, MDH2, MDK, MDM2, MDN1, ME2, MEA1, MEAF6, MECP2, MECR, MED1, MED10, MED13L, MED15, MED16, MED19, MED22, MED24, MED25, MED28, MED8, MED9, MEF2A, MEF2D,
MEGF6, MEGF9, MEIS2, MEIS3, MESD, MEST, METAP2, METRN, METRNL, METTL13, METTL17, METTL25B, METTL3, METTL9, MEX3D, MFAP4, MFF, MFGE8, MFN2, MFRP, MGARP, MGAT1, MGAT3, MGAT4B, MGAT5,
MGLL, MGP, MGRN1, MGST3, MIA2, MIA3, MIB1, MICAL2, MICAL3, MICB, MICOS10, MICOS13, MICU1, MIDN, MIF, MIIP, MIMS1, MIMS2, MINDY2, MINK1, MIP, MIR9-1HG, MKI67, MKKS, MKLN1,
MKNK1, MKNK2, MKRN1, MKRN2, MLEC, MLF2, MLH1, MLLT1, MLLT11, MLLT6, MLPH, MLST8, MLX, MLXIP, MMD, MMGT1, MMP2, MMP24, MMP28, MMS19, MNAT1, MOAP1, MOB3C, MOB4, MOCS1,
MOCS2, MOK, MORC2, MORF4L1, MORF4L2, MOSPD3, MPC2, MPDU1, MPHOSPH8, MPI, MPP4, MPRIP, MPST, MPZL1, MPZL2, MRAS, MRC2, MRFAP1, MRPL10, MRPL11, MRPL12, MRPL13, MRPL15, MRPL16, MRPL17,
MRPL2, MRPL20, MRPL28, MRPL3, MRPL34, MRPL35, MRPL37, MRPL38, MRPL4, MRPL40, MRPL41, MRPL43, MRPL45, MRPL47, MRPL49, MRPL51, MRPL53, MRPL9, MRPS11, MRPS12, MRPS15, MRPS16, MRPS18A, MRPS2, MRPS21
